Phenotype: pachytene arrested germline nuclei
Species: Caenorhabditis elegans
Database: WormBase phenotype annotations
Description: Germline nuclei do not progress through pachytene to diplotene.
Identifier: WBPhenotype:0001797
Parent terms: is a pachytene progression during oogenesis variant

Genes whose perturbation gives this phenotype (8):
- cpb-3 (Cytoplasmic polyadenylation element-binding protein 3): (allele) WBPaper00027619
- gld-2 (Poly(A) RNA polymerase gld-2;polynucleotide adenylyltransferase): (allele) WB:WBVar00241137
- ksr-2 (Kinase suppressor of Ras B): (allele) WB:WBVar00142877; (RNAi) WBPaper00035301
- larp-1 (La-related protein 1): (RNAi) WBPaper00031914
- let-60 (Ras protein let-60): (allele) WBPaper00031318
- lin-45 (Raf homolog serine/threonine-protein kinase): (RNAi) WBPaper00035301; (RNAi) WBPaper00031318
- mek-2 (Dual specificity mitogen-activated protein kinase kinase mek-2): (RNAi) WBPaper00035301
- mpk-1 (Mitogen-activated protein kinase mpk-1): (allele) WBPaper00031318; (allele) WBPaper00031914; (RNAi) WBPaper00035301
